# Myxedema, Congenital

Organism: Homo sapiens
Source: DisGeNET, curated associations
Class: Disease or Syndrome; Congenital Abnormality

Associated genes (4):
- IGSF1 (immunoglobulin superfamily member 1): score 0.30; CTD; 1 papers
- TPO (thyroid peroxidase): score 0.30; CTD; 4 papers
- TSHR (thyroid stimulating hormone receptor): score 0.30; CTD; 1 papers
- DUOX2 (dual oxidase 2): score 0.30; CTD; 2 papers

UMLS: C1578691
